# protein phosphorylation (GO:0006468)

Organism: Mus musculus
Source: miEAA, GO Annotations indirect mature

microRNAs (437):
mmu-miR-25-3p, mmu-miR-3086-3p, mmu-miR-335-3p, mmu-miR-105, mmu-miR-378b, mmu-miR-692, mmu-miR-141-3p, mmu-miR-378a-3p, mmu-miR-129-1-3p, mmu-miR-124-5p, mmu-miR-181b-5p, mmu-miR-152-3p, mmu-miR-1191a, mmu-miR-694, mmu-miR-298-5p, mmu-miR-465a-5p, mmu-miR-291b-3p, mmu-miR-3058-5p, mmu-miR-672-3p, mmu-miR-3100-5p, mmu-miR-302d-3p, mmu-miR-150-5p, mmu-miR-466j, mmu-miR-665-3p, mmu-miR-140-5p,
mmu-miR-223-3p, mmu-miR-130b-3p, mmu-miR-185-5p, mmu-miR-1b-5p, mmu-miR-129-2-3p, mmu-miR-3113-5p, mmu-miR-374b-5p, mmu-miR-106a-5p, mmu-miR-3098-3p, mmu-miR-717, mmu-miR-666-3p, mmu-miR-3093-3p, mmu-miR-1199-5p, mmu-miR-683, mmu-miR-1971, mmu-miR-216a-5p, mmu-miR-1192, mmu-miR-681, mmu-miR-3097-3p, mmu-miR-539-3p, mmu-miR-200c-3p, mmu-miR-22-3p, mmu-miR-741-3p, mmu-miR-292a-5p, mmu-miR-381-3p,
mmu-miR-669c-3p, mmu-miR-199a-3p, mmu-miR-133a-3p, mmu-miR-202-3p, mmu-miR-344d-3p, mmu-miR-29b-1-5p, mmu-miR-203-3p, mmu-miR-697, mmu-miR-3089-5p, mmu-miR-181a-5p, mmu-miR-3470b, mmu-miR-466o-3p, mmu-miR-674-5p, mmu-miR-466m-3p, mmu-miR-3073a-5p, mmu-miR-452-3p, mmu-miR-331-3p, mmu-miR-291a-5p, mmu-miR-412-3p, mmu-miR-208a-3p, mmu-miR-467g, mmu-miR-295-3p, mmu-miR-463-3p, mmu-miR-154-5p, mmu-miR-541-5p,
mmu-miR-3073a-3p, mmu-miR-196a-5p, mmu-miR-3473c, mmu-miR-297a-5p, mmu-miR-873a-5p, mmu-miR-669h-5p, mmu-miR-216b-5p, mmu-miR-30d-5p, mmu-miR-1a-3p, mmu-miR-375-3p, mmu-miR-3471, mmu-miR-3090-3p, mmu-miR-679-3p, mmu-miR-3093-5p, mmu-miR-1930-5p, mmu-miR-466d-5p, mmu-miR-1896, mmu-miR-98-5p, mmu-miR-491-5p, mmu-miR-101b-3p, mmu-miR-466f-5p, mmu-miR-721, mmu-miR-3572-3p, mmu-miR-139-5p, mmu-miR-342-5p,
mmu-miR-1306-5p, mmu-miR-421-5p, mmu-miR-204-5p, mmu-miR-1933-3p, mmu-miR-883a-5p, mmu-miR-3099-3p, mmu-miR-362-5p, mmu-miR-466i-5p, mmu-miR-335-5p, mmu-miR-1197-3p, mmu-miR-363-5p, mmu-miR-466c-3p, mmu-miR-542-3p, mmu-miR-1897-5p, mmu-miR-3064-3p, mmu-miR-653-5p, mmu-miR-410-3p, mmu-miR-199b-3p, mmu-miR-146a-3p, mmu-miR-142a-5p, mmu-miR-101a-3p, mmu-miR-3968, mmu-miR-338-5p, mmu-miR-466p-5p, mmu-miR-1964-5p,
mmu-miR-466g, mmu-miR-29c-3p, mmu-miR-188-5p, mmu-miR-466p-3p, mmu-miR-18b-5p, mmu-miR-291a-3p, mmu-miR-465c-5p, mmu-miR-1948-3p, mmu-miR-186-5p, mmu-miR-145a-5p, mmu-miR-376c-3p, mmu-miR-883a-3p, mmu-miR-1897-3p, mmu-miR-497b, mmu-miR-346-5p, mmu-miR-338-3p, mmu-miR-882, mmu-miR-217-5p, mmu-miR-3473a, mmu-miR-466l-3p, mmu-miR-380-3p, mmu-miR-24-2-5p, mmu-miR-130a-3p, mmu-miR-326-3p, mmu-miR-208b-3p,
mmu-miR-302b-3p, mmu-miR-484, mmu-miR-710, mmu-miR-425-5p, mmu-miR-200b-3p, mmu-miR-3069-3p, mmu-miR-1843a-5p, mmu-miR-411-5p, mmu-miR-466h-5p, mmu-miR-30c-5p, mmu-miR-92a-3p, mmu-miR-200a-3p, mmu-miR-344f-5p, mmu-miR-377-3p, mmu-miR-330-5p, mmu-miR-370-3p, mmu-miR-3964, mmu-miR-183-5p, mmu-miR-5098, mmu-miR-3074-5p, mmu-miR-19b-3p, mmu-miR-3070-3p, mmu-miR-3067-5p, mmu-miR-673-5p, mmu-miR-499-5p,
mmu-miR-99b-5p, mmu-miR-500-3p, mmu-miR-3098-5p, mmu-miR-3106-5p, mmu-miR-3070-2-3p, mmu-miR-221-3p, mmu-miR-144-3p, mmu-miR-9-5p, mmu-miR-743a-3p, mmu-miR-29b-3p, mmu-miR-342-3p, mmu-miR-511-3p, mmu-miR-431-5p, mmu-miR-466q, mmu-miR-325-3p, mmu-miR-31-5p, mmu-miR-19a-3p, mmu-miR-24-3p, mmu-miR-138-5p, mmu-miR-363-3p, mmu-miR-495-3p, mmu-miR-17-5p, mmu-miR-466a-3p, mmu-miR-140-3p, mmu-miR-758-3p,
mmu-miR-93-5p, mmu-miR-194-5p, mmu-miR-1198-5p, mmu-miR-324-3p, mmu-let-7b-5p, mmu-miR-544-5p, mmu-miR-214-3p, mmu-miR-205-5p, mmu-miR-1894-5p, mmu-miR-590-3p, mmu-miR-27b-3p, mmu-miR-712-5p, mmu-miR-432, mmu-miR-30a-5p, mmu-miR-344e-3p, mmu-miR-668-3p, mmu-miR-125a-5p, mmu-miR-466e-3p, mmu-miR-501-3p, mmu-miR-1983, mmu-miR-182-5p, mmu-miR-804, mmu-miR-686, mmu-miR-3071-5p, mmu-miR-1905,
mmu-miR-190a-5p, mmu-miR-669d-5p, mmu-miR-3473d, mmu-miR-759, mmu-miR-466n-3p, mmu-miR-5125, mmu-miR-350-3p, mmu-miR-32-5p, mmu-miR-5113, mmu-miR-466i-3p, mmu-miR-494-3p, mmu-miR-1981-5p, mmu-miR-142a-3p, mmu-miR-362-3p, mmu-miR-874-3p, mmu-miR-883b-3p, mmu-miR-30b-5p, mmu-miR-669m-5p, mmu-miR-876-5p, mmu-miR-599, mmu-miR-5099, mmu-miR-34a-5p, mmu-miR-672-5p, mmu-miR-875-3p, mmu-miR-3095-5p,
mmu-miR-16-5p, mmu-miR-872-5p, mmu-miR-34b-3p, mmu-miR-3102-5p, mmu-miR-296-3p, mmu-miR-703, mmu-miR-3108-5p, mmu-miR-465b-5p, mmu-miR-128-3p, mmu-miR-103-3p, mmu-miR-146b-5p, mmu-miR-28a-5p, mmu-miR-1943-5p, mmu-miR-222-3p, mmu-miR-294-5p, mmu-miR-126a-5p, mmu-miR-669n, mmu-miR-369-3p, mmu-miR-193b-3p, mmu-miR-669f-3p, mmu-miR-301a-3p, mmu-miR-106b-5p, mmu-miR-669h-3p, mmu-miR-761, mmu-miR-1958,
mmu-miR-23a-3p, mmu-miR-2183, mmu-miR-129-5p, mmu-miR-1955-3p, mmu-miR-497a-5p, mmu-miR-451a, mmu-miR-134-5p, mmu-miR-196b-5p, mmu-miR-450b-5p, mmu-miR-466l-5p, mmu-miR-669m-3p, mmu-miR-133a-5p, mmu-miR-20a-5p, mmu-miR-30e-5p, mmu-miR-291b-5p, mmu-miR-3062-5p, mmu-miR-3110-5p, mmu-miR-210-3p, mmu-miR-466n-5p, mmu-miR-590-5p, mmu-miR-148b-3p, mmu-miR-449a-5p, mmu-miR-3063-3p, mmu-miR-5119, mmu-miR-1936,
mmu-miR-211-5p, mmu-miR-743b-3p, mmu-miR-10a-3p, mmu-miR-107-3p, mmu-miR-2136, mmu-miR-301b-3p, mmu-miR-669g, mmu-miR-345-3p, mmu-miR-199a-5p, mmu-miR-881-3p, mmu-miR-146a-5p, mmu-miR-693-5p, mmu-miR-329-3p, mmu-miR-124-3p, mmu-miR-1224-5p, mmu-miR-3095-3p, mmu-miR-669k-3p, mmu-miR-669b-5p, mmu-miR-455-3p, mmu-miR-224-5p, mmu-miR-34b-5p, mmu-miR-7a-5p, mmu-miR-687, mmu-miR-295-5p, mmu-miR-18a-5p,
mmu-miR-125b-5p, mmu-miR-339-5p, mmu-miR-219a-5p, mmu-miR-206-3p, mmu-miR-1968-5p, mmu-miR-208a-5p, mmu-miR-343, mmu-miR-503-5p, mmu-miR-704, mmu-miR-148a-3p, mmu-miR-27a-5p, mmu-miR-351-5p, mmu-miR-27a-3p, mmu-miR-1195, mmu-miR-96-3p, mmu-miR-875-5p, mmu-miR-582-5p, mmu-miR-7a-2-3p, mmu-miR-344-3p, mmu-miR-302a-3p, mmu-miR-384-5p, mmu-miR-135a-5p, mmu-miR-434-3p, mmu-miR-429-3p, mmu-miR-709,
mmu-miR-202-5p, mmu-miR-155-5p, mmu-miR-706, mmu-miR-3065-5p, mmu-miR-3082-5p, mmu-miR-5128, mmu-miR-212-5p, mmu-miR-3470a, mmu-miR-5101, mmu-miR-3064-5p, mmu-miR-543-3p, mmu-miR-10b-5p, mmu-miR-466b-3p, mmu-miR-7a-1-3p, mmu-miR-29a-3p, mmu-miR-122-5p, mmu-miR-669e-5p, mmu-miR-34c-5p, mmu-miR-290a-5p, mmu-miR-466e-5p, mmu-miR-466f, mmu-miR-29b-2-5p, mmu-miR-466k, mmu-miR-466m-5p, mmu-miR-20b-5p,
mmu-miR-546, mmu-miR-136-5p, mmu-miR-1934-5p, mmu-miR-3100-3p, mmu-miR-1970, mmu-miR-1931, mmu-miR-1933-5p, mmu-miR-7b-5p, mmu-miR-195a-5p, mmu-miR-340-5p, mmu-miR-21a-5p, mmu-miR-323-3p, mmu-miR-760-5p, mmu-miR-297b-3p, mmu-miR-5110, mmu-miR-466a-5p, mmu-miR-691, mmu-miR-328-3p, mmu-miR-23b-3p, mmu-miR-323-5p, mmu-miR-760-3p, mmu-miR-33-5p, mmu-miR-143-3p, mmu-miR-501-5p, mmu-miR-149-5p,
mmu-miR-3072-3p, mmu-miR-5127, mmu-miR-296-5p, mmu-miR-669c-5p, mmu-miR-490-3p, mmu-miR-693-3p, mmu-miR-3960, mmu-miR-3473b, mmu-miR-1904, mmu-miR-667-3p, mmu-miR-677-5p, mmu-miR-448-5p, mmu-miR-466f-3p, mmu-miR-10a-5p, mmu-miR-207, mmu-miR-714, mmu-miR-1187, mmu-miR-509-5p, mmu-miR-367-3p, mmu-miR-5123, mmu-miR-547-3p, mmu-miR-5135, mmu-miR-466d-3p, mmu-miR-15a-5p, mmu-miR-467f,
mmu-miR-3085-3p, mmu-miR-1950, mmu-miR-26a-5p, mmu-miR-3102-3p, mmu-miR-92b-3p, mmu-miR-544-3p, mmu-miR-3087-3p, mmu-miR-3074-2-3p, mmu-miR-5116, mmu-miR-1264-3p, mmu-miR-294-3p, mmu-miR-682
